# abdominal sternite 6

Organism: Drosophila melanogaster
Source: FlyBase phenotype annotations (phenotypic class, or the anatomical structure affected)

Sternite of the 6th abdominal segment. In females this is a single, midline crossing sclerite. In males, it is a bilaterally sclerite - the two plates meet anteriorly at the ventral midline.

Genes whose perturbation gives this phenotype (15):
- abd-A (abdominal A): abd-A<iab3-277> PMID:3935319
- Abd-B (Abdominal B): Abd-B<Fab-6.1> PMID:21203501; Abd-B<iab-6.1> PMID:21203501; Abd-B<Fab7-2> PMID:11741549; 18 more
- arm (armadillo): arm<BCD7> PMID:8162860; arm<8> PMID:8162860
- CTCF (CTCF): CTCF<E5.5> PMID:17805343; CTCF<R10.3> PMID:17805343; CTCF<R15.4> PMID:17805343; 5 more
- dsx (doublesex): dsx<1> PMID:9636079
- gpp (grappa): gpp<1A> (male) PMID:15371351; gpp<72A> (male) PMID:15371351; gpp<94A> (male) PMID:15371351
- Hel89B (Helicase 89B): Hel89B<89B> (male) PMID:9891050; Hel89B<9> (male) PMID:9891050; Hel89B<10> (male) PMID:9891050
- her (hermaphrodite): her<1> PMID:9636079
- JIL-1 (JIL-1 kinase): JIL-1<EP3657> (male) PMID:14668387
- ph-d (polyhomeotic distal): ph-d  (female) PMID:28305632
- pil3 (pilosus on chromosome 3): pil3<1>
- pilX (pilosus on X chromosome): pilX<1>
- Prosbeta6 (Proteasome beta6 subunit): Prosβ6<1.tSa> PMID:8415617
- RYBP (Ring and YY1 Binding Protein): RYBP<KG08683> (male) PMID:18562658
- Sxl (Sex lethal): Sxl<M12> (ectopic, male) PMID:11222155

Identifier: FBbt:00004804
Parent terms: is a abdominal sternite; part of adult abdominal segment 6
